GOBP_NEGATIVE_REGULATION_OF_D_GLUCOSE_IMPORT_ACROSS_PLASMA_MEMBRANE
Mus musculus, MSigDB 2026.2.Mm, GO biological process

negative regulation of D-glucose import across plasma membrane

Exact source: GO:0046325

Members (23):
- Rhoq (ras homolog family member Q)
- Cers1 (ceramide synthase 1)
- Pid1 (phosphotyrosine interaction domain containing 1)
- Esr1 (estrogen receptor 1 (alpha))
- Grk2 (G protein-coupled receptor kinase 2)
- Sh2b2 (SH2B adaptor protein 2)
- Stxbp3 (syntaxin binding protein 3)
- Pea15a (proliferation and apoptosis adaptor protein 15A)
- Prkca (protein kinase C, alpha)
- Lep (leptin)
- Lmbrd1 (LMBR1 domain containing 1)
- Ahi1 (Abelson helper integration site 1)
- Gsk3a (glycogen synthase kinase 3 alpha)
- Appl2 (adaptor protein, phosphotyrosine interaction, PH domain and leucine zipper containing 2)
- Sirt6 (sirtuin 6)
- Tnf (tumor necrosis factor)
- Myc (Myc proto-oncogene, bHLH transcription factor)
- Ace (angiotensin I converting enzyme)
- Grb10 (growth factor receptor bound protein 10)
- Ostn (osteocrin)
- Upk3b (uroplakin 3B)
- Enpp1 (ectonucleotide pyrophosphatase/phosphodiesterase 1)
- Cartpt (CART prepropeptide)
